microRNA set: GPR35
Species: Homo sapiens
Database: miEAA, miRTarBase mature

microRNAs (12):
- hsa-miR-298
- hsa-miR-3179
- hsa-miR-3185
- hsa-miR-4271
- hsa-miR-4480
- hsa-miR-451b
- hsa-miR-4725-3p
- hsa-miR-6780b-5p
- hsa-miR-6783-5p
- hsa-miR-6828-5p
- hsa-miR-6864-5p
- hsa-miR-7515
